Organism: Mus musculus
Source: miEAA, miRTarBase mature

microRNAs (2):
mmu-miR-335-3p, mmu-miR-692

microRNA set: Grpr
